sympathetic nervous system development
Homo sapiens, Harmonizome dataset GO Biological Process Annotations 2023

The process whose specific outcome is the progression of the sympathetic nervous system over time, from its formation to the mature structure. The sympathetic nervous system is one of the two divisions of the vertebrate autonomic nervous system (the other being the parasympathetic nervous system). The sympathetic preganglionic neurons have their cell bodies in the thoracic and lumbar regions of the spinal cord and connect to the paravertebral chain of sympathetic ganglia. Innervate heart and blood vessels, sweat glands, viscera and the adrenal medulla. Most sympathetic neurons, but not all, use noradrenaline as a post-ganglionic neurotransmitter. (Gene Ontology, GO_0048485)

Link: http://amigo.geneontology.org/amigo/term/GO_0048485
Set type: biological process
Association: gene-biological process associations from curated gene annotations
Measurement: association by literature curation

Genes (16):
- ASCL1 (achaete-scute family bHLH transcription factor 1)
- NTRK1 (neurotrophic receptor tyrosine kinase 1)
- INSM1 (INSM transcriptional repressor 1)
- NELL1 (neural EGFL like 1)
- TFAP2B (transcription factor AP-2 beta)
- SEMA3F (semaphorin 3F)
- SEMA3A (semaphorin 3A)
- PHOX2B (paired like homeobox 2B)
- NF1 (neurofibromin 1)
- SOX4 (SRY-box transcription factor 4)
- CTNNB1 (catenin beta 1)
- GATA3 (GATA binding protein 3)
- GDNF (glial cell derived neurotrophic factor)
- FZD3 (frizzled class receptor 3)
- NELL2 (neural EGFL like 2)
- SOX11 (SRY-box transcription factor 11)
